Organism: Homo sapiens
Source: ChEA3 tissue library, lung
Content: genes co-expressed with the factor in samples of this tissue

Co-expressed genes (300):
ZNF561, RP11-240B13.2, RP11-646D13.1, ZNF415, ACTR3C, RP11-104G3.7, SMUG1, RPL7P9, AC009474.2, KLHL7, RNF181, PCDHB9, RP11-49K24.6, WDR83OS, RP11-270C12.3, MILR1, LYRM4, RANBP17, NDUFA13, PPIAP21, ZNF814, RP11-411B6.6, NDUFC1, ZNF93, MRPL32,
FAHD1, RP11-208G20.2, ZNF439, UBL5, AC024592.12, SMIM7, RPL7P47, COXFA4, TIMM8A, RP11-777J24.1, ZNRD2, HIKESHI, RP11-153I24.5, RP4-545C24.5, CDH9, USE1, PCDHB13, PSPHP1, DEMA1, RP11-391L3.5, GJD4, RPL7P6, TMEM205, TTC8, TRAPPC2B,
MPLKIP, NDUFB7, OCIAD2, NDUFB9, LSM5, MRPL57, YAE1, ZNF177, ZFP37, ZNF701, PEX3, PPIC, PDCD6, PRDX2, TSPYL3, BUD31, COA3, TCEAL8, ZNF321P, UQCRQ, PSMB1, THYN1, ST20, NEDD8, ADIRF,
CTD-3035D6.1, TMEM192, NDUFB6, UQCR11, ALG5, TMSB4XP2, NDUFC2, TMEM239, SNCG, AC063976.7, SYNJ2BP, TRAPPC5, ZNF85, UBE2D4, LSM7, GCAT, RP11-355O1.7, FBXO36, PNLIPP1, XAGE1A, POP4, POLR2G, SNRPC, ZNG1B, BEX2,
SLC67A1-AS, ATG4AP1, LRRC37A7P, PTS, XAGE1B, CXorf58, RP11-452D2.2, CEP76, ATP5MJ, ZNF726, SAYSD1, UBE2Q2P1, VSNL1, FAM151B, ZNF429, STYXL1, TMEM138, FAM227B, OTUD6A, DAD1, TH, RPL10AP6, PSMA2, MRPL15, TFPT,
MRPL55, TRAPPC4, IRGM, SLC30A4, ZNF813, MRPL13, ASB18, LL22NC03-80A10.6, BEX5, TRMT112, ATP5MGP3, FBXO4, TEX29, IFTAP, ZNF702P, TMEM255B, NOP16, IFITM3, ZNF605, AC068533.7, MICOS13, RP11-286N22.8, CUTA, TPMTP1, RPL10P1,
ZNF681, MRPL36, MRPS24, SLC25A33, SAR1B, MRPL22, CWC15, NCBP2AS2, NTPCR, CDKL3, COA1, MRPS17, COMMD9, GTF2IRD2P1, MIEF2, ZNF571, TIMM10, SELENOH, TNFRSF6B, ALKBH3, COMMD1, RPL21P39, STRC, ZNF43, ACSM6,
ZNF347, CD163L1, ZNF491, GMEB1, ZNF846, ACTA1, RP11-346C16.4, ATG4A, HSBP1L1, SLC25A3P2, ARMCX1, AIG1, CNDP1, ECI2, ACY3, RBP1, EIF1AXP1, QTRT2, C19orf53, AC007679.1, BBS12, MRPS14, KRABD1, ISCA2, AGXT,
CH17-13I23.3, UBE2V2, KRT18P67, SUMO1, CAPZA2, DYNLT1, TUNAR, AL049794.1, RPP40, RP11-15G8.1, RP11-178C3.1, RP11-592N21.1, SYDE2, MRPL54, RP11-69L16.5, NIP7, ATP5MC1, BUD23, RP11-366M4.1, GRPEL1, GGCT, ARL4A, PIN4, ZNF568, ZG16B,
CTB-50E14.5, RP11-724O16.1, GALK2, NCOR1P1, RP11-347C12.1, MRPL42, NDUFS7, DMBT1L1, ANXA2P2, TIMM21, POLR1F, TCEAL1, RPL7P10, MALSU1, LETM2, C11orf58, NDUFA2, TGFBR3L, CFAP68, PAICSP1, RP11-147I3.1, AC092155.1, ANKRD13C-DT, CXXC5, NXF4,
ZNF28, HMGB1P12, CCDC167, TAC4, PPIAP29, EIF1P2, STEAP1B, HDDC2, MRPL27, ZNF329, CDA, CISD1, NEK6, RP11-307L3.2, ZNF708, ST7, GPR82, ADAM29, SAA1, RAB6C, RPL7P32, TMSB4XP1, UCHL3, CIART, H3-5,
TYW5, RPL26L1, RP3-375P9.2, AC004076.7, RP11-883G10.1, RP11-439I14.3, PFDN1, MPV17, NDUFS8, PIK3C3, PCDHB11, RP11-80H18.3, ZNF823, NME7, PET100, CALR4P, EEPD1, PIGP, TMEM168, EIF6, CNPY2, ANKRD10, CTD-2179L22.1, HIBCH, ZNF826P

Transcription factor: ZNF69 (zinc finger protein 69)
